GO term: mesodermal to mesenchymal transition involved in gastrulation
Species: Rattus norvegicus
Database: Gene Ontology annotations
Description: The epithelial to mesenchymal transition process in which a mesodermal cell loses apical/basolateral polarity, severs intercellular adhesive junctions, degrades basement membrane components and becomes a migratory mesenchymal cell as part of the process of gastrulation.
Identifier: GO:0060809
Parent terms: is a epithelial to mesenchymal transition; is a embryonic morphogenesis; part of gastrulation
Aspect: biological process
Evidence codes: IEA electronic annotation; ISO sequence orthology

Genes annotated directly (3):
- Eomes (eomesodermin): involved in, IEA; ISO
- Tasor (transcription activation suppressor): involved in, IEA; ISO
- Wnt5a (Wnt family member 5A): acts upstream of or within, ISO
